# PMC9710780-pone.0278155.s001.xlsx-Down-reg DEG-OPC

Organism: Homo sapiens
Source: Enrichr library Rummagene signatures
Set type: gene sets mined from supplementary tables of open-access papers
Resource: https://rummagene.com/

Labelled down (42):
ACAP3 AGAP1 ASTN2 CACNA1A CACNG4 CASK COL4A3 COL5A3 COL9A2 CYRIB DENND2A FARP2 FARS2 FRMD4B GPR37L1 GRAMD2B GRIA3 KAZN KIF26B LRP1 MITF MPZL1 MTSS1 NKAIN3 NLGN3
NTN1 OSBPL6 PID1 PREX2 PSD3 RGS7 RPL13 SCN1A SEL1L3 SETBP1 SFPQ SH3D19 SMAD3 SPATA6 SPG7 TMEM108 TNK2

Study: PMC9710780
